Phenotype: egg
Species: Drosophila melanogaster
Database: FlyBase phenotype annotations (phenotypic class, or the anatomical structure affected)
Description: Structure that develops from an oocyte once it has been released from the ovary by ovulation (Qazi et al., 2003). Ovulation triggers egg activation, which alters envelope permeability and causes the resumption of meiosis and translation (Qazi et al., 2003). Fertilization of the egg begins embryogenesis (Loppin et al., 2015).
Identifier: FBbt:00000034
Synonyms: ovum
Parent terms: is a anatomical structure
Child terms with annotated genes: yolk (15); chorion (239); vitelline membrane (12); pronucleus (37); pole plasm (8); fertilized egg (6); unfertilized egg (5)

Genes whose perturbation gives this phenotype (356):
- 18w: 18w<Δ21> (somatic clone) PMID:16607637; 18w<Δ76> (somatic clone) PMID:16607637; 18w<Δ72> (somatic clone) PMID:16607637
- 3L-215-13: 3L-215-13<3L-215-13> (germline clone, maternal effect) PMID:15166158; 3L-215-13<3L-215-13> (germline clone, non-rescuable maternal effect)
- 3R-259-18: 3R-259-18<3R-259-18> (germline clone, maternal effect) PMID:15166158
- 3R-40-7: 3R-40-7<3R-40-7> (germline clone, maternal effect); 3R-40-7<3R-40-7> (germline clone, maternal effect) PMID:15166158
- 3R-69-15: 3R-69-15<3R-69-15> (germline clone, maternal effect) PMID:15166158
- Abl: Abl<4> (germline clone, maternal effect) PMID:19576200
- Actn: Actn<12> (germline clone) PMID:3928431
- ado: adolescent<4P1> (germline clone) PMID:2499512
- alphaTub67C: αTub67C<Tom-4091> PMID:9490633; αTub67C<Tom-16d> PMID:9490633
- aos: aos<hs.PSa> PMID:10570469
- arm: arm<3> (germline clone); arm<1> (germline clone) PMID:2499512; arm<1> (germline clone) PMID:8269848; 1 more
- armi: armi<72.1> (maternal effect) PMID:15035984
- Arts (Artemis): Arts<null1> PMID:29459709
- asun: asun<d93> PMID:24333177
- Atg1: Atg1<Δ3D> (somatic clone) PMID:21151027
- Atg13: Atg13<Δ81> (somatic clone) PMID:21151027
- Atg7: Atg7<d14> PMID:21151027
- Atg9 (Autophagy-related 9): Atg9<B5> PMID:31740789; Atg9<B5> (germline clone) PMID:31740789
- BicC: BicC<unspecified>
- BicD: BicD<H1> PMID:11254350; BicD<H4> PMID:10655224
- BicF: BicF<1>
- bop: bop<2L-370-1> (germline clone, maternal effect); bop<2L-261-5> (germline clone, maternal effect)
- br (broad): br<20> (germline clone) PMID:6479445
- Brca2: Brca2<KO> PMID:30207912
- Btk: Btk<unspecified> PMID:9660965; Btk<k05610> PMID:9660966; Btk<e482> PMID:9660966
- bun: bun<06903> (maternal effect, somatic clone) PMID:9256356; bun<rI043> (maternal effect, somatic clone) PMID:9256356; bun<04230> (maternal effect, somatic clone) PMID:9256356
- Bx: Bx<7> PMID:29580687
- Cad99C: Cad99C<21-9> PMID:16260500; Cad99C<21-8> PMID:16260500; Cad99C<21-5> PMID:16260500
- capt: capt<E593> (germline clone) PMID:10847682; capt<E636> (germline clone) PMID:10847682; capt<06955> (germline clone) PMID:8978055
- capu: capu<HK3> (maternal effect) PMID:2514120; capu<2> (maternal effect) PMID:2514120; capu<1> (maternal effect) PMID:2514120
- Catsup: Catsup<1> (germline clone) PMID:10471719
- CG12942: dumpless1<CRISPR> PMID:41057363; dumpless1<ΔZAD> PMID:41057363
- CG33223 (uncharacterized protein): dec2<1> (maternal effect) PMID:12490195
- chb: chb<S068607> (maternal effect) PMID:10747094
- chic: chic<sand-1> PMID:10069335; chic<01320> PMID:10069335; chic<01320> PMID:17492752
- Chsy: Chsy<2> (maternal effect) PMID:37694610
- cin: cin<3> PMID:405273
- cni: cni<1> PMID:10648242; cni<1> PMID:16396907; cni<1> PMID:10330486; 3 more
- coq: coq<10C> (maternal effect) PMID:1551578; coq<7E> (maternal effect) PMID:1551578; coq<19D> (maternal effect) PMID:1551578; 2 more
- Cortactin: Cortactin<D4> PMID:14706700; Cortactin<M7> PMID:14706700
- crb: crb<07207> (germline clone) PMID:8978055
- Cse1: Cse1<ts28> PMID:11944946
- CSN5: CSN5<L4032> (germline clone) PMID:12397113; CSN5<N> (germline clone) PMID:12737805
- CtsL1: CtsL1<unspecified> PMID:9662479
- Cul3: Cul3<06430> (germline clone, maternal effect) PMID:15511641; Cul3<gft2> (germline clone, maternal effect) PMID:15511641
- Cul5: Cul5<EY21463> PMID:20123973
- cup: cup<Δ212> (maternal effect) PMID:14723848
- CycE: CycE<KG07848> PMID:18836312
- daed: daed<Δ2> (maternal effect) PMID:31123065
- dare (defective in the avoidance of repellents): dare<34> (germline clone) PMID:10498692
- dco: dco<le88> (germline clone) PMID:2016052
- Ddx1: Ddx1<AX> PMID:26433063
- dec: dec<H12> PMID:11156616; dec<H15> PMID:11156616; dec<H13> PMID:11156616; 1 more
- Dg: Dg<O86> (maternal effect) PMID:19154720
- Dhc64C: Dhc64C<6-6> PMID:9199367; Dhc64C<6-12> PMID:9199367
- DNAlig4: DNAlig4<169> PMID:27849606
- dock: dock<04723> (maternal effect) PMID:33912915
- dor: dor<28> (germline clone) PMID:2499512
- Dp: Dp<a2> (germline clone) PMID:10887081; Dp<49Fk-1> (germline clone) PMID:10887081
- Dp1: Dp1<15.1> (maternal effect) PMID:15380062
- dpp (decapentaplegic): dpp<hr56> (heat sensitive) PMID:8625842; dpp<e87> (heat sensitive) PMID:8625842
- Dsp1: Dsp1<1> PMID:9883584
- Dyro: Dyro<Δ6> PMID:33319966; Dyro<Δ6> (absent) PMID:40891079
- E(z): E(z)<12> PMID:2341036
- E2f1: E2f1<i1> PMID:10197983
- ecd: ecd<1>
- Egfr: Egfr<f11> PMID:9814706; Egfr<t1> PMID:8518190; Egfr<flb-2E07> PMID:10102272; 5 more
- egh: egh<11> (germline clone) PMID:17246109; egh<medley>
- Eip75B: Eip75B<18> (germline clone) PMID:10498692
- els: els<unspecified> PMID:12874138
- ena: ena<46> (germline clone, maternal effect) PMID:19576200; ena<23> (germline clone, maternal effect) PMID:19576200
- endos: endos<00003> (germline clone) PMID:14738879; endos<00003> PMID:14738879
- era (errance): era<unspecified> (germline clone) PMID:12874138
- Ets97D: Ets97D<tne-1> PMID:8247539; Ets97D<613> PMID:8247539; Ets97D<tne-1> PMID:7566961; 1 more
- fbl: fbl<1> (maternal effect)
- flw: flw<XE55A> (germline clone, maternal effect) PMID:23936219; flw<XE55E> (germline clone, maternal effect) PMID:23936219
- fng: fng<a.hs> (heat sensitive) PMID:11034906
- fry: fry<O31> (somatic clone) PMID:22413091; fry<O98-4> (somatic clone) PMID:22413091; fry<O41> (somatic clone) PMID:22413091; 2 more
- fs(1)11-1505: fs(1)11-1505<11-1505> (maternal effect) PMID:405273
- fs(1)162: fs(1)162<162> PMID:11156616
- fs(1)192: fs(1)192<192> PMID:11156616
- fs(1)250: fs(1)250<250> PMID:11156616
- fs(1)2Ca: fs(1)2Ca<A467.1F1> PMID:2517254
- fs(1)38: fs(1)38<38> PMID:11156616
- fs(1)56: fs(1)56<56> PMID:11156616
- fs(1)60: fs(1)60<60> PMID:11156616
- fs(1)A180: fs(1)A180<1> PMID:7286449
- fs(1)A457: fs(1)A457<1> (maternal effect) PMID:405273
- fs(1)A473: fs(1)A473<1> PMID:7286449
- fs(1)h: fs(1)h<6> PMID:405273
- fs(1)K10: fs(1)K10<4>; fs(1)K10<4> PMID:16026970; fs(1)K10<13-534> (maternal effect) PMID:405273; 12 more
- fs(1)K4: fs(1)K4<1> PMID:7286449
- fs(1)M11: fs(1)M11<1> PMID:405273
- fs(1)M112: fs(1)M112<1>; fs(1)M112<2>
- fs(1)M116: fs(1)M116<2>; fs(1)M116<1>
- fs(1)M13: fs(1)M13<3> (maternal effect) PMID:405273; fs(1)M13<1> PMID:405273; fs(1)M13<5> (maternal effect) PMID:405273; 2 more
- fs(1)M15 (female sterile (1) M15): fs(1)M15<2> PMID:405273; fs(1)M15<1> PMID:405273
- fs(1)M17: fs(1)M17<1> (maternal effect) PMID:405273
- fs(1)M20: fs(1)M20<2> (maternal effect) PMID:405273; fs(1)M20<1> (maternal effect) PMID:405273
- fs(1)M21: fs(1)M21<1> PMID:405273
- fs(1)M24: fs(1)M24<2> (maternal effect) PMID:405273; fs(1)M24<1> (maternal effect) PMID:405273; fs(1)M24<3> (maternal effect) PMID:405273
- fs(1)M27: fs(1)M27<1> PMID:405273
- fs(1)M28: fs(1)M28<1> PMID:405273
- fs(1)M29: fs(1)M29<4> PMID:405273; fs(1)M29<1> PMID:405273; fs(1)M29<5> PMID:405273; 3 more
- fs(1)M3: fs(1)M3<K1> PMID:17246182; fs(1)M3<13-151> (maternal effect); fs(1)M3<12-1365> (maternal effect)
- fs(1)M32: fs(1)M32<unspecified> PMID:405273
- fs(1)M40: fs(1)M40<1> (maternal effect) PMID:405273
- fs(1)M43 (female sterile (1) M43): fs(1)M43<1> (maternal effect) PMID:405273
- fs(1)M46: fs(1)M46<1> (maternal effect) PMID:405273
- fs(1)M56: fs(1)M56<1> PMID:405273
- fs(1)M57: fs(1)M57<3> (maternal effect) PMID:405273; fs(1)M57<4> (maternal effect) PMID:405273; fs(1)M57<2> (maternal effect) PMID:405273; 1 more
- fs(1)M58: fs(1)M58<1> PMID:405273
- fs(1)M63: fs(1)M63<2> (maternal effect) PMID:405273; fs(1)M63<1> (maternal effect) PMID:405273
- fs(1)M8: fs(1)M8<1> PMID:405273
- fs(1)N: fs(1)N<2> PMID:7286449; fs(1)N<14> PMID:11959840; fs(1)N<13>; 1 more
- fs(1)Ya: fs(1)Ya<6> PMID:405273; fs(1)Ya<5> PMID:405273; fs(1)Ya<14-77> (maternal effect) PMID:405273
- fs(1)Yb: fs(1)Yb<M104-3> PMID:7635286; fs(1)Yb<M104-1> PMID:7635286
- Fs(2)1: Fs(2)1<1> PMID:2503422; Fs(2)1<1> PMID:3135684
- fs(2)58g (fs(2)58g): fs(2)58g<1>
- fs(2)A9: fs(2)A9<8-854> PMID:4363796; fs(2)A9<7-1102> PMID:4363796
- fs(2)al: fs(2)al<5> (maternal effect) PMID:8984096; fs(2)al<1> (maternal effect) PMID:8984096; fs(2)al<4> (maternal effect) PMID:8984096; 3 more
- Fs(2)Bar: Fs(2)Bar<4> PMID:2503422; Fs(2)Bar<2> PMID:2503422; Fs(2)Bar<3> PMID:2503422; 1 more
- Fs(2)Bil: Fs(2)Bil<1> PMID:2503422
- fs(2)E2: fs(2)E2<1>
- fs(2)E5: fs(2)E5<1>
- fs(2)E6: fs(2)E6<1>
- fs(2)E7: fs(2)E7<1>
- Fs(2)Etr: Fs(2)Etr<1> PMID:2503422
- Fs(2)Him: Fs(2)Him<1> PMID:2503422
- Fs(2)Ket: Fs(2)Ket<2> PMID:2503422
- fs(2)mel1: fs(2)mel1<1> (maternal effect)
- fs(2)mel3: fs(2)mel3<3> (maternal effect); fs(2)mel3<2> (maternal effect); fs(2)mel3<1> (maternal effect)
- Fs(2)Ugr: Fs(2)Ugr<1> PMID:2503422
- Fs(2)X10: Fs(2)X10<1>
- Fs(2)Y12: Fs(2)Y12<1>
- fs(3)83Ba: fs(3)83Ba<A33.1M3> PMID:2517254
- Fs(3)Apc: Fs(3)Apc<1> (maternal effect) PMID:2499514; Fs(3)Apc<1> (maternal effect) PMID:9486793
- Fs(3)Ven: Fs(3)Ven<1> PMID:2499514
- fu: fu<37> (germline clone) PMID:3803719; fu<38> (germline clone) PMID:3803719; fu<39> (germline clone) PMID:3803719
- gd: gd<4> (maternal effect) PMID:405273; gd<3> (maternal effect) PMID:405273; gd<2> (maternal effect) PMID:405273; 1 more
- Gfrl (Glial cell line-derived neurotrophic family receptor-like): Gfrl<del> (maternal effect) PMID:23284846
- gl(2L)179-26: gl(2L)179-26<2L-179-26> (germline clone, maternal effect); gl(2L)179-26<2L-179-26> (germline clone, maternal effect) PMID:15166158
- glob1: glob1<KG06649> PMID:27503269
- Gprk2: Gprk2<06936> PMID:9217001
- Grip128: Grip128<326> PMID:16971473; Grip128<352> (germline clone) PMID:16971473; Grip128<326> (germline clone) PMID:16971473
- Grip75: Grip75<175> PMID:16971473
- grk: grk<ED22> PMID:7547466; grk<2E12> PMID:9367443; grk<3> PMID:10330486; 5 more
- gsu: gsu<2R-6-30> (maternal effect)
- Gug: Gug<1757> (germline clone, maternal effect) PMID:15454535
- gus: gus<f07073> (maternal effect) PMID:20123973
- H: H<mutNLS3NES> (decreased number) PMID:38790181; H<WA> (decreased number) PMID:38790181
- Hcf: Hcf<HR1> PMID:22174740
- Hel25E: Hel25E<3> (germline clone) PMID:9215899
- hfp: hfp<9> PMID:11879639
- Hmr: Hmr<Df> PMID:19153254; Hmr<EY12237> PMID:19153254
- Hrb27C: Hrb27C<10B2-9> (germline clone) PMID:15130488; Hrb27C<rF680> (germline clone) PMID:15056611; Hrb27C<7E7-18> (germline clone) PMID:15130488; 3 more
- hts: hts<R913fs> PMID:30559276
- hup: hup<1> PMID:9504923; hup<3>; hup<2>
- Hus1-like: Hus1-like<37> PMID:17327271
- hyd: hyd<1> (germline clone) PMID:2016052
- kay: kay<2> (maternal effect, somatic clone) PMID:11472834; kay<S135103> (maternal effect, somatic clone) PMID:11472834
- kek1: kek1<RA5> PMID:10102272; kek1<RM2> PMID:10102272
- kel: kel<DE1> PMID:30559276
- kol: kol<4A2-13> (germline clone) PMID:12874138
- kug: kug<C19-2> (somatic clone) PMID:22413091; kug<O13-3> (somatic clone) PMID:22413091; kug<J18> (somatic clone) PMID:22413091; 7 more
- l(1)10Bc: l(1)10Bc<12> (germline clone) PMID:2499512
- l(1)10Bg: l(1)10Bg<4> (germline clone) PMID:2499512
- l(1)10Ce: l(1)10Ce<5> (germline clone, maternal effect) PMID:6479445
- l(1)10Da: l(1)10Da<2> (germline clone) PMID:2499512
- l(1)10Fb: l(1)10Fb<1> (germline clone) PMID:2499512
- l(1)10P11: l(1)10P11<1> (germline clone) PMID:2499512
- l(1)10P4: l(1)10P4<1> (germline clone) PMID:2499512
- l(1)11P11: l(1)11P11<1> (germline clone) PMID:2499512
- l(1)12P3: l(1)12P3<1> (germline clone) PMID:2499512
- l(1)14P11: l(1)14P11<1> (germline clone) PMID:2499512
- l(1)19Fb: l(1)19Fb<4> (germline clone) PMID:2499512
- l(1)3Bc (lethal (1) 3Bc): l(1)3Bc<2> (germline clone) PMID:17246109
- l(1)3Bd: l(1)3Bd<2> (germline clone) PMID:17246109
- l(1)3Bf: l(1)3Bf<5> (germline clone) PMID:17246109
- l(1)5P4: l(1)5P4<1> (germline clone) PMID:2499512
- l(1)6Dg: l(1)6Dg<1> (germline clone) PMID:2499512; l(1)6Dg<1> (germline clone, maternal effect) PMID:6479445
- l(1)6PP19: l(1)6PP19<1> (germline clone) PMID:2499512
- l(1)6PP7: l(1)6PP7<1> (germline clone) PMID:2499512
- l(1)7Dl (lethal (1) 7Dl): l(1)7Dl<1> (germline clone) PMID:2499512; l(1)7Dl<1> (germline clone, maternal effect) PMID:6479445
- l(1)7Dm: l(1)7Dm<8> (germline clone, maternal effect) PMID:6479445
- l(1)8Aa: l(1)8Aa<7> (germline clone, maternal effect) PMID:6479445; l(1)8Aa<7> (germline clone) PMID:2499512
- l(1)G0202: l(1)G0202<G0202>
- l(1)PB2: l(1)PB2<1> (germline clone) PMID:2499512
- l(1)PB7: l(1)PB7<1> (germline clone) PMID:2499512
- l(2)gd1: l(2)gd1<1> PMID:2016052; l(2)gd1<d3> PMID:2016052
- l(2)gl (lethal (2) giant larvae): l(2)gl<4> (germline clone) PMID:2016052
- l(2)rG270: l(2)rG270<rG270> (germline clone) PMID:8978055
- l(3)09904c: l(3)09904c<09904c> (germline clone) PMID:8978055
- l(3)j1E7: l(3)j1E7<j1E7> (germline clone) PMID:8978055
- l(3)mbt: l(3)mbt<unspecified> (heat sensitive) PMID:2125556
- Lam: Lam<ex98> (germline clone) PMID:11533666; Lam<a7> (germline clone) PMID:11533666; Lam<04643> (germline clone) PMID:11533666; 2 more
- Lar: Lar<bola>; Lar<bola2>; Lar<bola1>
- lic: lic<G24> PMID:10364162; lic<H6> PMID:10364162; lic<H6> (germline clone) PMID:10364162; 1 more
- Lis-1: Lis-1<G10.14> (germline clone) PMID:10498683; Lis-1<23F2> (germline clone) PMID:10498683; Lis-1<21C14> (germline clone) PMID:10498683; 1 more
- Lk6: Lk6<Ubi-p63E.PK> PMID:9044051
- lncRNA:flam: piRNA:flam<BG02658> PMID:17277359
- loco: loco<a.96a.2A.hs> PMID:11731228; loco<371> PMID:11731228; loco<a.96a.5A.hs> (ventral) PMID:11731228
- lost: lost<FRT> (ventral)
- lov: lov<66> (maternal effect) PMID:23620738
- lqfR: lqfR<D66> (maternal effect) PMID:22043285
- lsn: lsn<5F3-8> (germline clone) PMID:17268469
- M6: M6<EY07032> PMID:21603606
- Mad: Mad<12> PMID:9502724
- mago: mago<3> (germline clone) PMID:9272960; mago<1> (germline clone) PMID:9272960; mago<1> PMID:9210377; 1 more
- mamo: mamo<SVA53> (germline clone) PMID:31799425
- Marcal1 (Marcal1): Marcal1<del> (heat sensitive) PMID:22378147
- mars (mars): mars<EP2477> PMID:18625841
- Mbs: Mbs<03802> (germline clone) PMID:8978055; Mbs<03802> (germline clone) PMID:12505998
- Mcm6: Mcm6<K1214> (maternal effect) PMID:11854416
- Mef2: Mef2<65> PMID:10518546; Mef2<424> PMID:10518546
- mei-41 (meiotic 41): mei-41<12-1483> (maternal effect) PMID:405273; mei-41<11-1325> (maternal effect) PMID:405273; mei-41<12-3616> (maternal effect) PMID:405273; 5 more
- mei-P26: mei-P26<fs1> PMID:10924472; mei-P26<mfs1> PMID:10924472
- mez: mez<unspecified> (germline clone) PMID:12874138
- mi: mi<89381>
- Mi-2: Mi-2<1> (germline clone) PMID:9836641; Mi-2<5> (germline clone) PMID:9836641; Mi-2<4> (germline clone) PMID:9836641; 4 more
- mir-184: mir-184<Δ> (maternal effect) PMID:19619497
- mk: mk<M1> PMID:405273
- mor: mor<2> (germline clone) PMID:9256357; mor<1> (germline clone) PMID:9256357
- mr: mr<1> PMID:9342047; mr<2> PMID:9342047
- msn: msn<172> (germline clone) PMID:9047354; msn<130> (germline clone) PMID:9047354; msn<102> (somatic clone) PMID:22413091; 2 more
- Msp300: Msp300<sz75> (germline clone, maternal effect) PMID:16337624
- Mtr4: Mtr4<HL58> PMID:1783295
- mud: mud<4> (maternal effect) PMID:16510791
- mus301: mus301<094> (dorsal) PMID:9362456
- mxc: mxc<M1> PMID:28306023; mxc<G48> PMID:28306023; mxc<22a-6> PMID:28306023; 2 more
- N: N<l1N-ts1> (anterior, dorsal) PMID:10742112
- Nacalpha: Nacα<04329> (germline clone) PMID:8978055
- nanos: nanos<18> PMID:11151296
- nau: nau<armGFP> PMID:17376873
- ndl: ndl<unspecified>; ndl<5> (maternal effect) PMID:8844153; ndl<14> (maternal effect) PMID:8844153; 11 more
- neb: neb<k03903> (maternal effect) PMID:9230081
- noi (noisette): noi<1> PMID:9528755; noi<2> PMID:9528755; noi<22> PMID:9528755
- Nop60B: Nop60B<1> PMID:10087258
- Nup154 (Nucleoporin 154kD): Nup154<tlp1> PMID:9732281
- Octbeta2R: Octβ2R<f05679> PMID:25353988; Octβ2R<f05679> (decreased number) PMID:25099506
- okr (okra): okr<AA> PMID:17327271
- orb: orb<mel> (dorsal) PMID:11688565
- Orc1: Orc1<hs.PA> PMID:10228158
- Orc4: Orc4<Y162C> PMID:31818869
- oro: oro<1> PMID:9093856
- otu: otu<7> PMID:15056611; otu<11> PMID:11879639; otu<9> PMID:15056611
- ovi: ovi<1>
- ovo: ovo<M1>; ovo<M2> PMID:2116356; ovo<D3> PMID:9510543; 8 more
- p53 (p53): p53<5A-1-4> (maternal effect) PMID:35023826; p53<B41.5> (maternal effect) PMID:35023826
- palla: palla<1> PMID:7896133
- park: park<P21> PMID:20869429
- pcx: pcx<6> (maternal effect) PMID:405273; pcx<5> (maternal effect) PMID:405273; pcx<10> (maternal effect) PMID:405273; 5 more
- Pcyt1: Pcyt1<16919> (maternal effect) PMID:14597574
- Pen: Pen<D14> PMID:12019231; Pen<D14> PMID:12435357
- Phb1: Phb1<13> PMID:8683095; Phb1<fs1> PMID:8683095
- Pi4KIIIalpha: Pi4KIIIα<13> (germline clone) PMID:17246109
- Pink1: Pink1<B9> (maternal effect) PMID:30772175
- piwi (P-element induced wimpy testis): piwi<1> PMID:10631171
- Pka-C1: Pka-C1<01272> PMID:8978055
- Pkn: Pkn<2T> (germline clone) PMID:25131196; Pkn<06736> (germline clone) PMID:25131196; Pkn<1T> (germline clone) PMID:25131196
- Plod: Plod<N26-5> PMID:23369713
- png: png<1058> PMID:12756181
- pnut (peanut): pnut<rN498> (germline clone) PMID:10982405
- polo: polo<11> PMID:17997611
- PolQ: PolQ<null> PMID:27849606
- ppan: ppan<j6B6> (germline clone) PMID:10359593; ppan<j6B6> PMID:10359593
- Ppat-Dpck (Bifunctional Phosphopantetheine adenylyltransferase - Dephospho-CoA kinase): Ppat-Dpck<43> (maternal effect)
- prg: prg<3> (maternal effect) PMID:28011160
- pt: pt<4> PMID:405273
- Pten: Pten<c494> (maternal effect) PMID:15743877; Pten<dj189> (germline clone, maternal effect) PMID:15743877
- puc: puc<A251.1F3> (maternal effect, somatic clone) PMID:11311164
- qkr58E-3 (quaking related 58E-3): qkr58E-3<minus> PMID:12563030
- qua: qua<9-134> PMID:4363796; qua<1>; qua<6-396> PMID:4363796; 4 more
- r: r<M4> (maternal effect) PMID:405273; r<M6> (maternal effect) PMID:405273; r<M9> (maternal effect) PMID:405273; 12 more
- Rab11: Rab11<j2D1> (germline clone) PMID:11454766; Rab11<j2D1> PMID:8978055
- Rab5: Rab5<2> (germline clone) PMID:19050045
- rad201: rad201<1> PMID:6785153
- ras: ras<l8> (germline clone) PMID:2499512
- Ras85D: Ras85D<ix12a> PMID:9814706
- RecQ4: RecQ4<G7470> PMID:18755177
- retn: retn<2> (germline clone) PMID:10477301; retn<1> (germline clone) PMID:10477301
- rhi: rhi<02086>; rhi<1>; rhi<1> PMID:11729157
- rho: rho<a.hs> PMID:9814706; rho<hs.PSt> PMID:9814706
- Rok: Rok<2> (germline clone) PMID:16887114; Rok<1> (germline clone) PMID:16887114
- Rop: Rop<G27> (germline clone) PMID:10656772
- RpS5b: RpS5b<CRISPR> (absent) PMID:34495316
- rtet: rtet<07086> (germline clone) PMID:8978055
- sax: sax<5> (germline clone) PMID:8625842; sax<4> (germline clone) PMID:8625842; sax<5> PMID:8625842
- Sec5: Sec5<E13> (germline clone) PMID:15955846
- Sec61beta: Sec61β<k17010b> PMID:11606538; Sec61β<k16004> PMID:11606538
- seg: seg<1> PMID:7286449; seg<1>
- Sema5c: Sema5c<K175> PMID:30827914
- Septin2: Septin2<1> (maternal effect) PMID:24433211; Septin2<2> (maternal effect) PMID:24433211
- sgg: sgg<10> (germline clone, non-rescuable maternal effect) PMID:17246109; sgg<9> (germline clone) PMID:17246109
- Shc: Shc<BG> (maternal effect) PMID:10882065
- shg: shg<J2B2> (germline clone) PMID:8598295; shg<Ubi-p63E.sgGFP> PMID:11171319; shg<2> (germline clone) PMID:8598295; 2 more
- shu: shu<PB70> (germline clone) PMID:10978289
- sktl: sktl<Δ15> PMID:9832529
- slmb: slmb<unspecified> (germline clone) PMID:15857915
- sn: sn<28> PMID:8722779; sn<28> PMID:9405306; sn<G409E> PMID:8722779; 4 more
- sph: sph<1> (germline clone) PMID:2499512
- spi: spi<1> (dorsal) PMID:9814706; spi<SCP2> (dorsal) PMID:9814706
- spin: spin<E14.1> (germline clone) PMID:15998804
- spir: spir<6> (maternal effect) PMID:2514120; spir<1> (maternal effect) PMID:2514120; spir<5> (maternal effect) PMID:2514120
- spn-A: spn-A<1>; spn-A<3> (dorsal) PMID:9362456; spn-A<2> (dorsal) PMID:9362456; 1 more
- spn-B: spn-B<1> (dorsal) PMID:9362456; spn-B<unspecified>; spn-B<BU> PMID:17327271
- spn-D: spn-D<2> (dorsal) PMID:9362456
- spn-E: spn-E<1> (dorsal) PMID:9362456
- spn-F: spn-F<1> PMID:16540510; spn-F<1>
- spoon: spoon<mdi-1> (maternal effect) PMID:30772175; spoon<mdi-1> PMID:27053724
- sqd (squid): sqd<1> (maternal effect, ventral) PMID:15791421; sqd<j6E3> PMID:8978055; sqd<j4B4> (germline clone) PMID:8978055; 1 more
- sqh (spaghetti squash): sqh<A21.Tag:FLAG> (germline clone) PMID:9927594; sqh<E20.E21> PMID:25131196; sqh<hs.PE> PMID:8625837; 1 more
- sra: sra<KO> PMID:16860743; sra<KO> (germ-line clone) PMID:16860743
- Src42A: Src42A<7-4> PMID:10075855
- Src64B (Src oncogene at 64B): Src64B<Δ17> (maternal effect) PMID:9660965; Src64B<PI> PMID:9655810
- stumps: stumps<09904b> PMID:8978055
- sty: sty<Δ5> PMID:10457022
- Su(z)12: Su(z)12<1> (germline clone) PMID:11546753
- sun (stunted): sun<1> (germline clone, maternal effect) PMID:15834145
- sve: sve<unspecified> (germline clone) PMID:12874138
- Sxl: Sxl<f4> PMID:9502731; Sxl<f1> PMID:9502731
- Syp: Syp<e00286> (germline clone) PMID:23213441
- Syt1: Syt1<T77> (germline clone) PMID:10656772
- Syx1A: Syx1A<L266> (germline clone) PMID:9265652
- Tasp1: Tasp1<6> (germline clone) PMID:21853143; Tasp1<8> (germline clone) PMID:21853143
- TER94 (Transitional endoplasmic reticulum 94): TER94<k15502> (germline clone) PMID:10564274
- tko: tko<Q116K.tTa> PMID:11560901
- Tm1: Tm1<KO> (clone of cells) PMID:27396338
- toc: toc<P> PMID:9362455
- tondo: tondo<1> PMID:7896133
- trc: trc<1> (somatic clone) PMID:22413091; trc<K23> (somatic clone) PMID:22413091
- Trl: Trl<R85> PMID:15063171
- trou: trou<unspecified> PMID:12874138
- TrpRS: TrpRS<unspecified> (germline clone) PMID:10233165
- Tsp66E: Tsp66E<1> (maternal effect) PMID:23068610; Tsp66E<2> (maternal effect) PMID:23068610
- Tsp74F: Tsp74F<1> (maternal effect) PMID:23068610
- tsu: tsu<EP567> (germline clone) PMID:11696323; tsu<EP567> (germline clone) PMID:11691839; tsu<7> PMID:11691839
- ttk: ttk<twp> (maternal effect) PMID:12490195
- tud: tud<1> PMID:10511562
- Ubqn: Ubqn<1> PMID:30804504
- usp: usp<3> (germline clone, maternal effect) PMID:6479445
- vas: vas<PH165> PMID:27572922; vas<7> PMID:9521910; vas<15> PMID:9521910; 6 more
- vls: vls<unspecified> (maternal effect)
- vnc (variable nurse cells): vnc<14> (maternal effect) PMID:20882681
- Vps25: Vps25<Pb2931> (germline clone) PMID:17268469
- Vps36: Vps36<L5212> (germline clone) PMID:17268469
- vri: vri<k05901> (germline clone, maternal effect) PMID:9258679
- vss: vss<1>; vss<unspecified>
- wds: wds<6> (germline clone) PMID:17246109
- wisp: wisp<11-600> (maternal effect) PMID:405273; wisp<1> (maternal effect) PMID:405273; wisp<11> (maternal effect) PMID:405273; 6 more
- X-158-33: X-158-33<X-158-33> (germline clone, non-rescuable maternal effect); X-158-33<X-158-33> (germline clone, non-rescuable maternal effect) PMID:15166158
- Ykt6: Ykt6<C> (germline clone) PMID:34856414
- yl: yl<9> PMID:2886508
- Yp1: Yp1<ts1> (heat sensitive) PMID:7286449
- zuc: zuc<RS49> PMID:17543859
- Zw10: Zw10<4> (germline clone, maternal effect) PMID:17246109

Further genes annotated to more specific terms (144):
atos, ball, baz, bcd, bip, boca, brk, brn, bwk, C1GalTA, cact, Cad74A, Cbl, Cdk1, Cf2, chal, cic, cnc, crc, csw, CycG, D, Dad, DCTN2-p50, dhd,
dnc, Dsor1, E(To)9, ed, Eip78C, emc, enc, ens, Fas3, fcl, Femcoat, fs(1)242, fs(1)A273, fs(1)C3, fs(1)de1, fs(1)de10, fs(1)de13, fs(1)de14, fs(1)de15, fs(1)de16, fs(1)de17, fs(1)de2, fs(1)de3, fs(1)de4, fs(1)de5,
fs(1)de6, fs(1)de8, fs(1)de9, fs(1)ne1, fs(1)ne10, fs(1)ne12, fs(1)ne13, fs(1)ne2, fs(1)ne3, fs(1)ne4, fs(1)ne7, fs(1)ne8, fs(1)ne9, Fs(2)Dor, Fs(3)Boj, Fs(3)Far, Fs(3)Ger, Fs(3)Hod, Fs(3)Hub, Fs(3)Kun, Fs(3)Ton, Fs(3)Var, Fs(3)Zer, Fs(3)Zom, gammaTub37C,
Ge-1, gl(3R)66-35, glo, gnu, hep, Hira, HP6, ida, IKKepsilon, Iswi, Jra, juv, Khc, Klc, lds, lilli, lola, mael, mask, Med, mfr, mgg, mid, mirr, Mps1,
mrva, msps, Myb, osk, pal, pds5, plu, pnt, polybromo, Ppcs, psq, qin, Qsox1, Raf, RasGAP1, rasp, rod, S, Shark, sisA, slpr, Smr, sna, snky, Snoo,
sog, spg, sqz, SRPK, stau, stil, Sumo, tacc, tefu, tld, tral, trr, twe, Upf1, Upf2, Vm26Ab, vret, wst, yellow-g
